# Sporadic pheochromocytoma/secreting paraganglioma ORPHA:276621

Organism: Homo sapiens
Source: Enrichr library Orphanet Augmented 2021
Set type: genes associated with a disease
Resource: http://www.orphadata.org/

Genes (106):
- TMEM14C (transmembrane protein 14C)
- TMEM52 (transmembrane protein 52)
- ESRRA (estrogen related receptor alpha)
- COX6B1 (cytochrome c oxidase subunit 6B1)
- VHL (von Hippel-Lindau tumor suppressor)
- TMEM141 (transmembrane protein 141)
- NDUFC1 (NADH:ubiquinone oxidoreductase subunit C1)
- HADH (hydroxyacyl-CoA dehydrogenase)
- UQCRC2 (ubiquinol-cytochrome c reductase core protein 2)
- ALAS1 (5'-aminolevulinate synthase 1)
- PCBD1 (pterin-4 alpha-carbinolamine dehydratase 1)
- CREG1 (cellular repressor of E1A stimulated genes 1)
- NDUFS2 (NADH:ubiquinone oxidoreductase core subunit S2)
- SCP2 (sterol carrier protein 2)
- HIBADH (3-hydroxyisobutyrate dehydrogenase)
- ACO2 (aconitase 2)
- LYPLA1 (lysophospholipase 1)
- MRPL15 (mitochondrial ribosomal protein L15)
- NDUFA1 (NADH:ubiquinone oxidoreductase subunit A1)
- COXFA4 (cytochrome c oxidase associated subunit FA4)
- UQCR10 (ubiquinol-cytochrome c reductase, complex III subunit X)
- SEPHS2 (selenophosphate synthetase 2)
- PRDX1 (peroxiredoxin 1)
- ESD (esterase D)
- MMADHC (metabolism of cobalamin associated D)
- ATP5MC3 (ATP synthase membrane subunit c locus 3)
- DNMT3A (DNA methyltransferase 3 alpha)
- COX5B (cytochrome c oxidase subunit 5B)
- LYSET (lysosomal enzyme trafficking factor)
- SPR (sepiapterin reductase)
- PEX19 (peroxisomal biogenesis factor 19)
- HIGD1A (HIG1 hypoxia inducible domain family member 1A)
- NDUFA8 (NADH:ubiquinone oxidoreductase subunit A8)
- CNBP (CCHC-type zinc finger nucleic acid binding protein)
- ATRAID (all-trans retinoic acid induced differentiation factor)
- POLDIP2 (DNA polymerase delta interacting protein 2)
- PHYH (phytanoyl-CoA 2-hydroxylase)
- SRP9 (signal recognition particle 9)
- COX5A (cytochrome c oxidase subunit 5A)
- DLD (dihydrolipoamide dehydrogenase)
- RET (ret proto-oncogene)
- NDUFB11 (NADH:ubiquinone oxidoreductase subunit B11)
- KGD4 (alpha-ketoglutarate dehydrogenase subunit 4)
- STBD1 (starch binding domain 1)
- NDUFB4 (NADH:ubiquinone oxidoreductase subunit B4)
- ATP5F1C (ATP synthase F1 subunit gamma)
- ECH1 (enoyl-CoA hydratase 1)
- HIGD2A (HIG1 hypoxia inducible domain family member 2A)
- DCPH1 (damage control phosphatase 1)
- SLC25A5 (solute carrier family 25 member 5)
- UQCRFS1 (ubiquinol-cytochrome c reductase, Rieske iron-sulfur polypeptide 1)
- COX7C (cytochrome c oxidase subunit 7C)
- MRPS35 (mitochondrial ribosomal protein S35)
- LACTB2 (lactamase beta 2)
- PSMA1 (proteasome 20S subunit alpha 1)
- HSD17B10 (hydroxysteroid 17-beta dehydrogenase 10)
- ARF5 (ARF GTPase 5)
- CIAO2A (cytosolic iron-sulfur assembly component 2A)
- PSMB1 (proteasome 20S subunit beta 1)
- LAMTOR2 (late endosomal/lysosomal adaptor, MAPK and MTOR activator 2)
- SDHB (succinate dehydrogenase complex iron sulfur subunit B)
- HADHA (hydroxyacyl-CoA dehydrogenase trifunctional multienzyme complex subunit alpha)
- SETD3 (SET domain containing 3, actin N3(tau)-histidine methyltransferase)
- TOMM6 (translocase of outer mitochondrial membrane 6)
- NDUFC2 (NADH:ubiquinone oxidoreductase subunit C2)
- RNF5 (ring finger protein 5)
- APH1A (aph-1A gamma-secretase subunit)
- SMIM26 (small integral membrane protein 26)
- UQCRH (ubiquinol-cytochrome c reductase hinge protein)
- GHITM (growth hormone inducible transmembrane protein)
- ECHS1 (enoyl-CoA hydratase, short chain 1)
- THOC7 (THO complex subunit 7)
- MDH1 (malate dehydrogenase 1)
- CYC1 (cytochrome c1)
- NDUFB3 (NADH:ubiquinone oxidoreductase subunit B3)
- LTAP1 (lipid transport auxiliary protein 1)
- VDAC3 (voltage dependent anion channel 3)
- COX7A2 (cytochrome c oxidase subunit 7A2)
- SF3B6 (splicing factor 3b subunit 6)
- ATP5PO (ATP synthase peripheral stalk subunit OSCP)
- NDUFB9 (NADH:ubiquinone oxidoreductase subunit B9)
- FH (fumarate hydratase)
- SUCLG1 (succinate-CoA ligase GDP/ADP-forming subunit alpha)
- ERH (ERH mRNA splicing and mitosis factor)
- HADHB (hydroxyacyl-CoA dehydrogenase trifunctional multienzyme complex subunit beta)
- TMEM70 (transmembrane protein 70)
- ATP5F1B (ATP synthase F1 subunit beta)
- ATP5MK (ATP synthase membrane subunit k)
- ETFA (electron transfer flavoprotein subunit alpha)
- ATP5PB (ATP synthase peripheral stalk-membrane subunit b)
- COX8A (cytochrome c oxidase subunit 8A)
- PSMD4 (proteasome 26S subunit ubiquitin receptor, non-ATPase 4)
- SDHD (succinate dehydrogenase complex subunit D)
- PREB (prolactin regulatory element binding)
- AAMP (angio associated migratory cell protein)
- UQCRC1 (ubiquinol-cytochrome c reductase core protein 1)
- PRDX3 (peroxiredoxin 3)
- GLO1 (glyoxalase I)
- KLHDC3 (kelch domain containing 3)
- ISOC1 (isochorismatase domain containing 1)
- EPAS1 (endothelial PAS domain protein 1)
- NDUFAB1 (NADH:ubiquinone oxidoreductase subunit AB1)
- NDUFB10 (NADH:ubiquinone oxidoreductase subunit B10)
- MDH2 (malate dehydrogenase 2)
- ATP5PF (ATP synthase peripheral stalk subunit F6)
- SMIM30 (small integral membrane protein 30)
